OMIM Gene-Disease Associations
Organism: Homo sapiens
Source: Harmonizome
Disease- or phenotype-causing gene mutations for heritable human diseases or phenotypes curated from biomedical publications

## mental retardation and microcephaly with pontine and cerebellar hypoplasia
Genes: CASK

## {osteoarthritis susceptibility 1}
Genes: FRZB

## {bacteremia, susceptibility to}
Genes: CISH

## pontocerebellar hypoplasia type 2b
NT MGI. (Human Disease Ontology, DOID_0060268)
Genes: TSEN2

## {malaria, vivax, protection against}
Genes: ACKR1

## ventricular septal defect 2
Genes: CITED2

## phospholipase a2, group iv a, deficiency of
Genes: PLA2G4A

## mehmo syndrome
Genes: EIF2S3

## macrocephaly, alopecia, cutis laxa, and scoliosis
Genes: RIN2

## {autism susceptibility, x-linked 3}
Genes: MECP2

## diabetes mellitus, insulin-dependent, 20
Genes: HNF1A

## ifap syndrome with or without bresheck syndrome
Genes: MBTPS2

## primary lateral sclerosis, adult, 1
Genes: PLSA1

## arthrogryposis, renal dysfunction, and cholestasis 2
Genes: VIPAS39

## maple syrup urine disease, type ib
Genes: BCKDHB

## arthropathy, progressive pseudorheumatoid, of childhood
Genes: CCN6

## candidiasis, familial, 2, autosomal recessive
Genes: CARD9

## short-rib thoracic dysplasia 5 with or without polydactyly
Genes: WDR19

## epilepsy, focal, with speech disorder and with or without mental retardation
Genes: GRIN2A

## mitochondrial dna depletion syndrome 4a (alpers type)
Genes: POLG

## bronchiectasis with or without elevated sweat chloride 2
Genes: SCNN1A

## zinc deficiency, transient neonatal
Genes: SLC30A2

## mitochondrial dna depletion syndrome 9 (encephalomyopathic type with methylmalonic aciduria)
Genes: SUCLG1

## ?cardiac conduction disease with or without dilated cardiomyopathy
Genes: TNNI3K

## hyperoxaluria, primary, type 1
Genes: AGXT

## ?spermatogenic failure 14
Genes: ZMYND15

## pseudohypoaldosteronism type i, autosomal dominant
Genes: NR3C2

## {systemic lupus erythematosus, susceptibility to, 13}
Genes: SLEB13

## ichthyosis, congenital, autosomal recessive 1
Genes: TGM1

## {diabetes mellitus, type ii, susceptibility to}
Genes: PDX1

